# CC2D1A

Organism: Homo sapiens
Source: miEAA, NPInter mature

microRNAs (7):
- hsa-miR-19a-3p
- hsa-miR-19b-1-5p
- hsa-miR-3155a
- hsa-miR-3184-5p
- hsa-miR-423-3p
- hsa-miR-657
- hsa-miR-661
